orotidine-5'-phosphate decarboxylase activity
Saccharomyces cerevisiae S288C, Gene Ontology annotations

Catalysis of the reaction: H+ + orotidine 5'-phosphate = CO2 + UMP.

Identifier: GO:0004590
Parent terms: is a carboxy-lyase activity
Aspect: molecular function
Evidence codes: IBA biological aspect of ancestor; IDA direct assay; IEA electronic annotation; IMP mutant phenotype; RCA reviewed computational analysis

Genes annotated directly (1):
- URA3 (orotidine-5'-phosphate decarboxylase): enables, IDA PMID:2061334; IMP PMID:4550660; IMP PMID:5651325; IEA; 5 more
